# silent mating-type cassette heterochromatin formation

Organism: Candida albicans SC5314
Source: Gene Ontology annotations
Aspect: biological process
Evidence codes: IBA biological aspect of ancestor; IEA electronic annotation

Repression of transcription at silent mating-type loci by alteration of the structure of chromatin.

Genes annotated directly (2):
- CAALFM_C502780WA (uncharacterized protein): involved in, IBA
- HDA1 (histone deacetylase): acts upstream of or within, IEA

Identifier: GO:0030466
Synonyms: chromatin silencing at silent mating-type cassette; heterochromatic silencing at silent mating-type cassette; silent mating type cassette region heterochromatin formation; silent mating-type cassette chromatin silencing; silent mating-type cassette heterochromatin assembly; silent-mating type cassette region heterochromatin formation
Parent terms: is a constitutive heterochromatin formation
